Organism: Homo sapiens
Source: Harmonizome dataset GAD Gene-Disease Associations
Set type: disease
Association: gene-disease associations curated from genetic association studies
Measurement: genetic association by data aggregation from genome-wide association and other genetic association studies

Genes (45):
- ANKRD62P1-PARP4P3 (ANKRD62P1-PARP4P3 readthrough, transcribed pseudogene)
- APEX1 (apurinic/apyrimidinic endodeoxyribonuclease 1)
- CYP2B6 (cytochrome P450 family 2 subfamily B member 6)
- CYP2C19 (cytochrome P450 family 2 subfamily C member 19)
- FEN1 (flap structure-specific endonuclease 1)
- HLA-A (major histocompatibility complex, class I, A)
- HLA-B (major histocompatibility complex, class I, B)
- HLA-C (major histocompatibility complex, class I, C)
- HLA-DPA1 (major histocompatibility complex, class II, DP alpha 1)
- HLA-DPB1 (major histocompatibility complex, class II, DP beta 1)
- HLA-DQA1 (major histocompatibility complex, class II, DQ alpha 1)
- HLA-DQB1 (major histocompatibility complex, class II, DQ beta 1)
- HLA-DRB1 (major histocompatibility complex, class II, DR beta 1)
- JAK2 (Janus kinase 2)
- KIR2DL1 (killer cell immunoglobulin like receptor, two Ig domains and long cytoplasmic tail 1)
- KIR2DL4 (killer cell immunoglobulin like receptor, two Ig domains and long cytoplasmic tail 4)
- KIR3DL1 (killer cell immunoglobulin like receptor, three Ig domains and long cytoplasmic tail 1)
- KIR3DL2 (killer cell immunoglobulin like receptor, three Ig domains and long cytoplasmic tail 2)
- KIR3DL3 (killer cell immunoglobulin like receptor, three Ig domains and long cytoplasmic tail 3)
- KIR3DP1 (killer cell immunoglobulin like receptor, three Ig domains pseudogene 1)
- LIG1 (DNA ligase 1)
- LIG3 (DNA ligase 3)
- MBD4 (methyl-CpG binding domain 4, DNA glycosylase)
- MPG (N-methylpurine DNA glycosylase)
- MTHFR (methylenetetrahydrofolate reductase)
- MTRR (5-methyltetrahydrofolate-homocysteine methyltransferase reductase)
- MUTYH (mutY DNA glycosylase)
- NTHL1 (nth like DNA glycosylase 1)
- OGG1 (8-oxoguanine DNA glycosylase)
- PCNA (proliferating cell nuclear antigen)
- PNKP (polynucleotide kinase 3'-phosphatase)
- POLB (DNA polymerase beta)
- POLD1 (DNA polymerase delta 1, catalytic subunit)
- POLD2 (DNA polymerase delta 2, accessory subunit)
- POLE (DNA polymerase epsilon, catalytic subunit)
- POLI (DNA polymerase iota)
- RFC1 (replication factor C subunit 1)
- RFC2 (replication factor C subunit 2)
- RFC3 (replication factor C subunit 3)
- RFC4 (replication factor C subunit 4)
- RFC5 (replication factor C subunit 5)
- SMUG1 (single-strand-selective monofunctional uracil-DNA glycosylase 1)
- TDG (thymine DNA glycosylase)
- UNG (uracil DNA glycosylase)
- XRCC1 (X-ray repair cross complementing 1)

Set: hematologic neoplasms
